GO term: tRNA wobble adenosine to inosine editing
Species: Drosophila melanogaster
Database: Gene Ontology annotations
Description: The process in which an adenosine at position 34 of a tRNA is post-transcriptionally converted to inosine. The wobble nucleoside of the tRNA sequence  (position 34) corresponds to the first position of the anticodon.
Identifier: GO:0002100
Parent terms: is a tRNA wobble base modification; is a adenosine to inosine editing
Aspect: biological process
Evidence codes: IBA biological aspect of ancestor

Genes annotated directly (1):
- CG5292 (uncharacterized protein): involved in, IBA
